# Golgi lumen acidification

Organism: Homo sapiens
Source: Harmonizome dataset GO Biological Process Annotations 2025
Set type: biological process
Association: gene-biological process associations from curated gene annotations
Measurement: association by literature curation

Genes (10):
ATP6AP1, ATP6AP2, ATP6V0A2, ATP6V0B, ATP6V0C, ATP6V1A, ATP6V1D, ATP6V1F, ATP6V1H, RNASEK

Link: http://amigo.geneontology.org/amigo/term/GO:0061795
